hyperphosphatasia with impaired intellectual development syndrome 2
Homo sapiens, Rat Genome Database disease ontology annotations

A hyperphosphatasia with impaired intellectual development syndrome that has material basis in compound heterozygous mutation in the PIGO gene on chromosome 9p13.

Identifier: DOID:0070434
Synonyms: GLYCOSYLPHOSPHATIDYLINOSITOL BIOSYNTHESIS DEFECT 6; GPIBD6; HPMRS2; HYPERPHOSPHATASIA WITH INTELLECTUAL DISABILITY SYNDROME 2; Hyperphosphatasia with Mental Retardation Syndrome 2; PIGO-RELATED CONDITION
Parent terms: is a hyperphosphatasia with impaired intellectual development syndrome
Evidence codes: IAGP association of genotype and phenotype

Genes annotated directly (1):
- PIGO (phosphatidylinositol glycan anchor biosynthesis class O): IAGP from OMIM; IAGP from ClinVar PMID:16199547; IAGP from ClinVar PMID:17576681; 4 more
